TG(18:3(9Z,12Z,15Z)/18:4(6Z,9Z,12Z,15Z)/o-18:0)
Homo sapiens, Harmonizome dataset HMDB Metabolites of Enzymes

Link: http://www.hmdb.ca/metabolites/HMDB55322
Set type: metabolite
Association: protein-metabolite associations by manual literature curation
Measurement: association by literature curation

Genes (34):
APOA1 APOA4 APOA5 APOB APOC3 APOE CD36 CEL CES1 CETP CPT1A CPT1B CPT2 DGAT1 DGAT2 LIPA LIPC LIPE LIPF LIPG LPL MGLL MOGAT1 MOGAT2 MOGAT3
MTTP P4HB PLB1 PNLIP PNLIPRP1 PNLIPRP2 PNPLA3 PNPLA4 SLC27A1
